# 20174566-TableS1

Organism: Homo sapiens
Source: Harmonizome dataset GeneSigDB Published Gene Signatures
Set type: PubMedID
Association: gene-PubMedID associations by PubMedID of publication reporting gene signature
Measurement: association by data aggregation

Genes (3152):
MMP2, CYP7B1, NRGN, ASH1L, MIEF1, SCAF1, NUFIP1, ATM, TIGAR, APOBEC3G, TRAP1, HTATIP2, TREX1, ATP13A2, HMOX1, AP2M1, CCDC66, HCFC1R1, PBX1, AKR1B10, NAA60, MFGE8, TRIM37, BNIPL, MAPK10,
CDKN2D, SH3KBP1, NEB, ACTA2, ACOX1, RPL13A, NDUFAF7, YAE1, RHOH, SNHG32, MANEA, GOT2, CNST, ERGIC3, ARK2N, SELENOH, KMO, SFI1, BBIP1, SLC6A20, FTH1, MED4, PARP10, GNB2, TSPYL5,
PTPRE, ADH5, MAP6D1, GUF1, MSTO1, SRP9, MKRN1, CPAP, FEN1, DGKA, PCNP, MMS22L, RPRM, UBE2N, JMJD8, FXR1, CRELD1, ABHD6, PLAUR, GSTCD, TMEM50A, TRIOBP, ZBTB11, ASPA, CDCA7,
PDRG1, ATF5, TM9SF1, GLUD1, SRM, FAM131B, CCNB3, ADM2, ATP5F1D, RBM47, FBXW7, ZNF679, PRRX1, TNFRSF8, CACNA1E, POLR3E, ALDH6A1, RPS6KB1, MGP, ASS1, TERF1, VWA5A, R3HDML, NECTIN3, HCCS,
GBGT1, PARVB, CDR2, ABCF2, MED19, SLC39A9, LRP8, AMN, MRPL15, SFXN1, KRT5, SRI, ARHGEF1, NCF2, IFT52, NDUFAB1, NRDC, MBNL1, NBPF3, MUL1, AMY2A, TK1, SPINT1, DLL1, PDE12,
NSA2, EIF3L, DERA, ENO2, POGLUT1, ERGIC1, CHRAC1, ATAT1, HSD17B8, FAM168B, ZDHHC4, SLC36A1, DNAJB12, SUZ12, GNB1, SNX15, LTA, XXYLT1, EDNRB, LUC7L, ACTN1, FTL, GADD45GIP1, TBC1D5, GINS3,
TXNL4B, KLHL6, PLD3, TM7SF2, RIPK2, XPO4, CYP19A1, BID, RPUSD2, GBP2, GSS, PABIR1, GKAP1, ADI1, ILK, NIBAN2, MFAP5, DEFB121, UBE2O, GDF9, ARF4, CBL, JCHAIN, AMACR, GPS2,
RIOK1, ORC5, SNX11, TSPAN14, ZNF429, PRMT1, ARPC5L, FLT3LG, YY1AP1, HIBADH, SYNGR2, CXCR5, TLE6, TMEM59, NDE1, GLS2, EIF4A1, SNF8, SH3BGRL, LINC00467, BMP2K, TRIM69, RPL19, GALT, PGM1,
FBLN1, CHD6, PNO1, PHB1, USP30, TRPT1, BTN3A3, MRPL4, E2F2, PHOSPHO2, RBMX, SLC6A4, SP2, HNRNPAB, OR6T1, AHSA2P, PELI1, BATF3, PRMT6, BCAT2, SPRY1, DDX60, TRIO, PMCHL1, SH2D3C,
FASTKD3, MSN, VCL, RPL15, LAPTM4A, FGF6, GBA2, CRHR1, PI4K2B, HMGN5, RNF144A, NABP1, RSRC1, REL, KPNA2, ADAM23, COPRS, MIXL1, SDC1, NINJ1, SMNDC1, ATP9A, HADH, SLC16A5, SPATA31H1,
CFAP210, BLTP3B, ABCB7, GPR68, ATP7A, METTL15, TIMM17A, EML5, NAGS, FUOM, AHCY, RBP4, LCLAT1, APLF, LIMK2, KIAA0586, PRPSAP2, CDK9, RBM25, PPM1A, NOD2, GLT8D1, DNAJC30, NUS1, HMGCL,
SNX33, TPK1, TOE1, DLGAP5, DECR2, C8orf58, IARS1, GCA, LMCD1, HES4, RPL37A, MRPS33, ZFP90, ADRA2B, BEND4, DDX1, NFE2L1, MIF4GD, ACSS2, MYH9, DHRSX, CDC34, CASP2, CENATAC, PPP1R3C,
TTC32, CYP24A1, INHBE, MACROH2A1, CAV1, TLK2, SAT1, TRIM5, PNPO, TUBB2B, VMP1, NOX1, ELP4, TDRD9, ZFP3, UTP14C, TBCA, WDR18, SETDB2, POU2AF1, RRP12, ADAD1, ANO6, PLA2G15, ZNF566,
CYP1B1, SGPP2, TXNRD2, SPN, ZNF627, PCMTD2, TLE1, MIB1, ANKRD54, RASSF1, ATP5F1A, XPC, FTSJ1, CTSL, LMO4, LAMC2, SLC25A10, GADD45B, LYSMD2, MEF2D, ACAD9, SIAH1, PAQR3, DHX34, RNPS1,
TRIM31, ICAM1, MRTO4, SETMAR, SCD, HIP1, DMPK, INTS12, SLX4, LMBR1L, FAM120AOS, ARMC6, IRAG2, PCYOX1, FAM174C, DDX46, SRSF3, LGI4, MAVS, WDR4, PPIF, MRFAP1, SLC7A1, SPARC, FIGN,
FAM8A1, PSPC1, ABHD15, PSMG3, RNF38, LPAR5, SLC2A5, MYO16, LPCAT1, ZBTB17, SLC39A1, VAMP7, RNF19A, HSPA2, AKAP1, DNAJC14, ATF4, PAK1, DNAJC15, PGAM1, FMC1, ALYREF, TOP2B, RP2, RPL9,
RIDA, TUBB7P, TPD52, SPATA7, SYNCRIP, TP53BP2, SULT1A3, YY1, PEX39, RNF24, MAGED1, GPX7, DIPK2A, RNASEL, PLOD2, KIF3B, NOL8, RRP9, MMP14, GLMN, LPCAT4, ARAP1, NUDT2, NRM, TRIR,
CDKL4, RPSA, UXT, IRX5, NPNT, HILPDA, COASY, SNRNP40, TPPP2, ARHGDIB, CTPS1, SUCLG2, RPL5, TMX2, AGR2, RPS15A, OSBPL6, ART1, USP37, BRPF3, CALR, CCDC14, SP140, SAXO6, TMEM50B,
NMRAL1, PLEKHG7, KLHL21, TPST2, ATG4A, ARHGDIA, RDH10, SGSH, RBM12, RSRC2, YPEL2, GPAM, TMEM187, JAM3, ELK4, TCAIM, PABPC1, SNX7, MYL12A, POFUT4, SKA2, FBF1, ISCA1, ICOSLG, ZNF480,
FHL3, NOP16, MIGA2, LAMA3, ZMYND12, FBXO3, PIEZO2, KPNA3, OR52B6, CEP162, NELFB, CD160, TMEM101, GNG12, ABHD3, EGLN2, RPL23A, VWA8, TRIM23, GRM2, GPR55, ACER3, MAK16, OGFOD3, TUBG1,
ACKR1, UBE2E2, DERL3, CCN2, SEL1L, HDHD5, MCOLN1, AMZ2, MTMR14, CEBPG, TGM4, MT1X, SETX, TSC22D3, TM7SF3, CARS2, CIT, TMEM140, SLC44A2, SALL2, NDN, PDLIM7, CEP85L, TASOR, GABPB1,
CD59, MPDU1, ASPSCR1, FUNDC1, TFPI2, CHID1, HDAC3, CD36, H2AZ2, DNAJA2, CTBS, POP7, MRPS16, PCGF2, SUPT3H, TMCC1, ADAM30, STX18, MYL9, HLA-C, ELAC1, NDUFV1, AZIN1, IL10RB, MRPS15,
H2AJ, SLC25A42, GATD1, DOLPP1, ZNF549, NAP1L1, CACNG2, HSP90AB1, C21orf91, NIP7, SPP1, PFKL, PLCG2, MEF2C, BTF3, ZFYVE19, PRRC2A, ADGRE1, QTMAN, ATP5MG, RMND5B, RRAGD, SYNGR1, DLAT, HSPBP1,
RBM38, C21orf58, WBP1L, RPL29, ACVR2B, CYB561, OTUD5, SLC2A1, ZNF592, NQO1, TNPO2, RHBDD2, ICE2, FAM32A, NT5C, TNFAIP1, ZNF425, AIRIM, TMED9, IFIT3, SLC25A19, TPRA1, METTL16, BCS1L, PPM1M,
MAP3K14, ZNF3, DTD2, C5, APOLD1, RADX, ARL14EP, GSDMD, CDK5R1, CEBPB, STAMBPL1, UBA1, TEAD1, FAM78B, NCKIPSD, SPRYD3, PRDM16, XRCC6, BAG3, BYSL, PTPRC, PDK3, INSL4, RIOK3, PFKP,
MYL6B, RNASET2, UNKL, USHBP1, PTOV1, TBCE, MAPT, NDUFC2, NDUFS5, CD86, TIMM8A, MYPOP, VASP, ADCK1, TPX2, MRPS10, G6PD, ATOSA, STX5, PCCA, VPS37C, SLC37A4, NCOA7, PARP3, APOBEC3F,
SETD9, TRAF7, PDE6B, CFAP57, CEP83, MREG, CNOT3, BRI3BP, NPLOC4, SLC3A2, MOSPD1, NUP62, SETD3, LATS2, GLOD4, FBXW5, C4orf33, KLF3, DCTPP1, ADPRH, CIAPIN1, DGCR8, AIMP2, NPR1, FH,
EGLN3, ASCC1, ZNF239, HAS2, RPA1, HOXB6, CDO1, P4HA1, TIAM1, TENT5A, CUL5, ADGRG5, INPP1, UPK2, PARN, SURF4, ZNF614, CALM1, ZNF688, TTF2, RPP40, RHOA, TMBIM6, MT1F, VPS26B,
ACADSB, KIR2DL3, SLAMF6, PKIA, KLF6, ATG16L1, MLYCD, GTPBP6, MYL1, GMPR2, SEPTIN10, NIPBL, TPI1, GNL2, UBE2G2, RNASEH1, YWHAH, KIF13A, FADS1, PRDM2, MTHFS, SFXN3, DNAH17, TPR, CNOT9,
ACP2, ITPR2, ZNF202, GPT2, GMDS, KAT14, PCBD2, CAPG, TMEM184C, GAR1, DCK, PPWD1, STK11, ASIC2, MRPL42, CD96, FOS, LYL1, CHUK, DRC3, DRAM2, GBP3, PUDP, TXLNGY, RCAN3,
COL17A1, MIS12, MRS2, SELENOI, ZBTB4, ANXA2, PYCR1, ACVR1, NDRG2, NCOA4, TNFAIP6, RPE, GEMIN8, GMPPB, SAMD4A, STRADB, AK3, MTMR10, DNAJB6, ARL5B, TRMT1L, TASP1, HMGN4, CD320, SMAD1,
GATAD2A, MYOCD, PHF13, POMGNT1, P4HB, RAB11B, RPP14, B4GALT3, UBOX5, GAS2, ANKZF1, CCR3, AGA, ZDHHC2, DEF6, TCEA3, REPS1, NFS1, RAB42, TRAF3IP3, HBG2, ARID1A, DPH3, PRC1, MKKS,
ERI3, RGS12, APOOL, TCEA1, GDF15, PSMC2, CNFN, SLC2A3, AMER1, NELL2, VCPKMT, CCNE2, ZNF593, DDX20, ADA, STMN1, TMEM165, SDAD1, EIF4H, METTL1, GTF2IRD2B, TTL, PSG1, ERAL1, ITGB1,
MOAP1, ZBED3, MECR, CAPN12, CDK11A, DHX30, MAPKAP1, BCR, DHDDS, PHRF1, BBS4, GTF3C6, TLK1, H1-10, RFX4, SREBF2, RPS8, DIAPH3, RHOB, ZNF155, RPL37, PIK3IP1, NOP58, MRE11, TNNC2,
C1orf53, SKIL, OXSR1, KLF7, ARFIP2, HNRNPDL, PTGER3, HYOU1, ECE2, DOCK10, TRIAP1, RRN3, CUTC, DNAJA1, GSAP, PPP6R1, PIM2, COX4I1, PEX7, TIMM23, H3-3B, TBCK, CDC20, RPL12, KERA,
DOLK, BCO1, AFTPH, SAP30BP, BORA, ZNF25, ASB7, SPA17, FGD3, PLS3, CSDE1, SMYD5, SH2D3A, DDX51, SPATA2L, PGF, SLC25A12, TCF23, CAMKMT, WDR5, DHRS13, TNIP2, TRPV4, ECSIT, PTGR3,
ATP6V1E2, MSI2, RAB20, UBE2U, GSTM4, RAB29, SERGEF, XPNPEP1, CLPTM1L, COPB2, ZMYND19, RRP1B, LINC03040, SERP1, RAP1GAP2, HJURP, DELEC1, MAP2K1, INO80, TGM5, OR6C70, MPV17L2, MCM7, CDK4, NSFL1C,
CCDC61, MAN1A1, TMEM138, DEFB127, AQP11, SEMA4C, CSTF1, JRK, SGPL1, KAT8, HDAC1, ACP5, DND1, SP110, GCLC, MTRR, AMD1, TIMCC, UBLCP1, CCR8, YJU2, SCUBE3, PSMD3, LSM14B, ARHGAP1,
MATN4, RECQL5, RPS9, AIM2, PBRM1, PRCC, PHYH, ARID4B, KLHL20, NUDT18, INTS14, DHRS7B, ISG20L2, FLI1, EME1, NUBP1, APC, CYP51A1, TFB2M, ADPRM, PRODH2, ZNF681, PALS1, TIMM50, CHI3L2,
FOLR1, TUBB4B, BHLHE22, LTBP4, RFX3, MPI, KMT2E, IMP4, NCK1, APEX1, RIPK4, PFN4, ACTR1B, SDCBP, BLNK, ESRRA, MTHFD1L, KIZ, SOX4, MDH1, PPP1R21, RTCB, ZNF658B, EXOSC2, FECH,
MFSD12, QNG1, DRG1, GATAD1, ERLIN2, LAS1L, NCAPD2, EEF2, PLCD1, PDLIM5, TIMM9, ZMYM3, AHCYL1, DNAJC12, ARB2A, CD37, AP3S1, GIPC1, WDR54, TMED2, TAF6, GBA3, SDHC, MARS2, PYGB,
ATP6V1A, TOMM40, TBX1, MAP4, CDC14A, CDK6, NR5A2, DPH2, ENO1, IGF2, PPFIBP1, ARRDC3, TNS2, ESF1, GFM2, SSC4D, EFTUD2, TCTN3, DBNL, TNN, POLE3, FLII, NLK, NAGPA, PEX16,
RPUSD1, ATMIN, WNT6, SLC35A2, CHD8, PATJ, TPT1, PURB, OR4D2, SLBP, MORF4L1, EXOSC4, MON1B, ANO1, FOXO4, TXNDC12, RPL10A, CERT1, AK4, PSMD9, STAG3L3, SLC26A6, PSMD11, PRKAR1A, RBBP6,
BOP1, UBE2L3, C1orf52, SLC30A8, RPL8, DPYS, ADRM1, HRAS, SERPINI1, KPNA1, APAF1, NCBP3, FBXL9P, WDR89, LYZL1, ZNF473, NBL1, HPCAL1, TRAF4, DENND2B, KIAA0319L, CASD1, ITGA2, DCAF6, SLC10A7,
AZI2, TIMM13, JAKMIP1, MGRN1, KMT5B, EPS8L1, NCMAP, PRR3, IRAK1, SLC25A17, NDUFS2, RCL1, NT5C2, UBE2D4, CARNMT1, PRDX1, LRRC47, TEDC1, MTFR1, SLC25A36, TEX261, ZNF607, DDX18, CLEC12A, RAN,
MRPS2, RAD54B, ATP2A2, METTL25, RASSF6, FAM234B, NSDHL, SHLD2, LLPH, ANKRD26, SRC, GBP1, SCCPDH, ACOT7, TLR10, MVB12B, GOT1, PBDC1, RPS17, ATP11B, HES1, SNX3, WDR74, PPP1R13L, PIGN,
VCX3B, NNT, SGPP1, SPNS1, MTMR9, HAPLN2, PLG, PUS1, CAMK1D, SAE1, NOLC1, TRADD, RAB40B, SLC45A3, DNAAF5, FHL2, RAB2A, ABHD8, B3GALT4, CLCN3, CERS2, RER1, RPS4X, COL5A1, RPP25,
EIF3M, MIMS2, TJP3, PSMC1, MS4A4A, ATG16L2, PLD6, ANKRA2, NDRG4, SRD5A3, RGS2, SDC2, FCGR2B, PTCD3, GPSM2, VEGFB, KDM4C, RPL21, CEMIP, EFS, PAIP1, IRF2BPL, PSMD5, GET3, TCF20,
HDLBP, CENPE, AAGAB, NCF1, EXO1, TUBA1B, VTI1B, KDELR1, MIF, PSEN1, MFSD8, ATP6AP2, TAX1BP1, B3GALT6, PGAM4, RPL26, CYB5D2, TULP2, LRRC3B, SV2A, DUSP14, CNP, IDO2, ERG28, OTULIN,
C6orf58, NARF, FAM13B, LY9, FJX1, PDCD11, UBE2E1, TRMT13, ARHGAP33, SNX29, TMSB15A, GLCCI1, PSIP1, HSPA1A, STAT2, OR12D2, C19orf48P, ATP23, UBE2C, MTFR1L, ADAM22, ZNF83, RAB5IF, RFC3, PTPRK,
ARMCX1, USP3, ATAD3B, OR5H6, EED, WWC1, LAMB1, SAT2, ANGPTL4, RPS27, LAMA2, HINFP, ZNF580, RTN2, BET1, L3MBTL2, POP1, KBTBD6, HIC2, DIDO1, ZNF517, CASP7, ALDH7A1, KCNJ4, SDF4,
MBP, SDHAF2, MEST, CRYZL1, FAM86C1P, WDR75, ATE1, LAG3, RAC2, CTSA, MED8, TRNT1, PJA2, SLC60A1, TBC1D9, EPM2A, EDEM3, KIF20A, UBE2G1, ACTR6, HDIP1, CPM, TNPO1, SBDS, NCAPH,
FBXO34, APMAP, RNF121, TIMM22, STRA13, NICN1, ALDOA, PAX7, ANKRD33, OR10Q1, KLHL28, ENTPD7, TSLIG3C, COMT, ATRN, CHKB, SLIT2, CEBPZ, VCF2, C4BPB, CAPN1, ALAD, HAVCR2, ZMPSTE24, FBXO33,
GNG5, SLC71A2, SSR4, NETO2, ZNF324, CCDC47, ZNF644, NDUFAF6, LARP7, KDM2B, NRK, STK4, ZBTB24, WNT10A, PSMD1, JKAMP, ARRDC1, APOO, CGNL1, PLA2G5, METAP2, YWHAE, RPL4, TRMT10A, HYCC1,
SND1, CDCP1, SLC25A6, C1orf105, FAM107B, SPTSSA, DAPK1, THOC5, UBE3A, PRKCB, TOR2A, ZNF404, TRIM25, ADAM15, ABHD12, SPECC1L, LMAN2, SIT1, TATDN2, CD40, UBC, TRIM65, MFHAS1, LMNB1, ARGLU1,
TRIM39, TMPRSS3, ATXN1, NELFCD, MSC, SS18L1, NASP, VOPP1, CDK5RAP2, GNA15, MAP3K5, KCNN3, GTPBP4, PLOD1, TXLNG, VGLL4, INSIG2, LTF, METTL14, EIF2B5, BTN3A1, TUBA1C, GNB5, CARD8, QTRT2,
CDK1, ADIPOR2, TARS3, DYNLL2, PSMC3, CD1D, TICAM2, ABCG1, RNF34, SRF, PIGT, C1QTNF6, PLTP, AGTR1, DCAF4, NHLRC2, MTR, NOL7, ETV3, SEPTIN8, ZNF746, BRK1, IL24, TIMM29, ADHFE1,
SRSF1, MRPL28, ALG1, NENF, ZNF326, ASCC3, DCAF8, UBE2F, MFSD2A, HMGCS1, KRT7, TXNRD1, ANAPC7, NXPE3, RINL, YPEL1, SEPTIN3, ZNF200, NSUN2, JADE3, ZNF792, VSTM4, TMEM107, FARSA, CCDC50,
MICA, WWOX, PFN2, HINT3, TCF7, SLC25A26, KDSR, POC5, SLC9D1, NBEA, CHFR, FTSJ3, FDXR, PHF3, SPRYD4, FAR2, S100A1, DIMT1, PLXNA1, BMAL1, GFUS, SETDB1, AKR7A2, OAZ2, PIGY,
SLC61A1, CPN1, RBM42, ZNF132, KLHL40, CHCHD6, TMEM17, TSEN54, UTP15, SFXN4, CIMAP1D, LONP2, NFKBIA, TRAPPC13, FAM117B, TRMU, GEMIN5, DDX39A, GUCA1A, TMCO1, CDK2AP2, POM121, EPSTI1, BNIP3, MRPL37,
CLK3, PARD3B, QDPR, CRYBA4, MGLL, ANKRD35, DYNC1I2, BEX3, SPATA20, TMEM154, CYCS, PSME2, AHSA1, ZNF354A, YWHAQ, POLR1F, KLHDC3, HCLS1, SVBP, SCO1, BUB3, DGKD, TCTA, RORA, RHBDD3,
FGF2, OPA3, RNF128, ELMO1, HSBP1, TRAF2, RSRP1, WDCP, METTL2B, RNF114, SIAE, GPR146, MYLIP, NSD2, CD9, MAN1C1, MS4A8, ZXDA, PDCD2L, TNFSF9, HSPA8, DNHD1, CAST, ATP6AP1, PRPF31,
SLC39A14, SLC16A11, LNX1, MLST8, RAB5C, XPO5, ARHGAP11A, SUMF1, SEC22C, VPS33B, FFAR4, CD300A, C19orf53, AP1B1, WRAP73, RAD23B, BCCIP, ZNF358, PEX11B, ADORA1, MOSMO, SRRM1, ALG3, ZCRB1, PCBD1,
TRIM38, CSRP2, RASSF2, LDAF1, PRPF38A, FKBP14, BRMS1, MCEE, TAF6L, AVL9, TENT5C, DHX33, TTC27, TSPAN15, PPP2CB, MAP6, RAB33A, IMPDH2, RTF2, DPP8, MMP25, HNRNPA1, PPAT, URM1, MVP,
WWP2, HSPBAP1, CNTNAP1, ACO1, CSNK2A1, PUSL1, LLGL2, HUS1B, SLC16A3, WDR45, SLC52A2, RAVER2, MED27, ACYP1, JAM2, MST1R, FAM114A1, EMP3, KIF9, RIN3, AGMAT, ILF3, E4F1, CALU, MXI1,
TGFBI, TNFRSF1A, PTPN9, NRAP, CXCR4, PPIB, CLIC4, ING4, RARS1, TRAF3IP2, ADD1, IQGAP3, HPS1, VPS41, SPCS2, CPD, SDHA, IL22RA2, RAB30, MCRS1, ZNF707, NOL6, GPATCH4, UEVLD, GSDMB,
SPR, RPL23, CPE, CASP3, NUP98, DDX28, CELA3B, EIF2B4, ZNF706, BUB1B, C11ORF48, ALG10B, IHH, ARHGEF25, PINX1, USP48, KHDRBS3, ARID1B, P2RX5, PRKRA, TFDP1, UBE2L6, CXCL10, RAB18, CRNKL1,
MIEN1, TMSB15B, SMAGP, TNFAIP2, CDC42EP3, RACGAP1, CEACAM19, PRPF3, NCAPG, MAP7D1, GNL3, HLTF, CTAGE15, ANKRD17, ABHD17A, MOB4, SACK1D, ANKS4B, RECK, ETNK2, UBP1, PTK2, TAP1, DCTN2, NCOA5,
IAH1, AFG2B, PPOX, PHF11, TMEM45A, EIF3F, TAF7, OSBPL2, TTC38, WDR7, SULT1C4, PLEKHG1, ODR4, TMEM267, COG4, KLHDC8A, CKAP2, TEKT1, EEF1A1, RHPN2, REEP1, RTKN, UBE2D2, CD53, HMGB2,
GPR19, NTPCR, ADAMTS6, HPGDS, POLR2L, HIBCH, PIGO, UBTF, TSPAN8, GRAMD2B, GGPS1, HNRNPF, KRT8, GID8, PSMD4, HMBS, TSR3, RBMS1, INTS4, KANK2, BPTF, NOL10, WSB2, LRRC8E, FLAD1,
TMEM87B, SEC13, ARHGAP12, ABI2, PLA2G2E, BIVM, PITHD1, EXOSC6, GATM, CD58, TSEN34, PTRH2, STOML1, SCTR, ANKRD28, ZNF774, PDCD6IP, TXNDC9, TMPO, TFAP2C, PIGK, WWC3, GPAA1, PPP2R5C, TMEM98,
GATD3, LHFPL6, POLR1G, XPA, SYPL1, TBCB, EIF2S2, GBA1, BANF2, HLA-B, CBX7, BTN2A1, ANKRD55, MTRES1, TXNIP, MTCH2, ZNF19, CUL4B, TXLNA, PPIL3, RCAN1, FBLIM1, AFMID, GPI, ANKH,
POLR3B, GOSR1, ZNF721, KLK3, AVPI1, POLR3F, VPS26A, SQOR, IRAK3, PITX3, SF3B4, FANCE, CALHM6, RTN4, ALKBH5, GNL3L, BCKDHB, BLM, GATA6, ZFP91, CLU, TRPM1, BTBD7, UBIAD1, CST7,
TAS2R4, SENP6, VWA7, SAMTOR, GOLGA5, NUP205, IQGAP1, ACAP1, KRT1, SCAPER, HNRNPC, FAM3D, METTL9, DNAJC25-GNG10, MR1, HOPX, CCNY, YDJC, BRCC3, ACTB, ATP1A1, SLCO5A1, TIMP3, FDX2, SUPT4H1,
RPIA, CD44, CEACAM1, CLMN, FBXL21P, SEMA6A, UCP2, EIF3K, IDH3A, SLC26A1, CHCHD4, TNFRSF9, FBXL16, ATAD2, GNB1L, OSCP1, RPL7L1, UBAP2, ARL6, CTU2, GJB2, PSPH, PIK3R6, MINDY3, YIPF3,
PRDX6, MYBBP1A, MIS18BP1, SETD6, BCL3, FSCN1, PHF6, TMBIM4, GDPD3, TAPBPL, SEMA5B, MAP2K5, CUL9, STAT4, PSMB5, ST6GALNAC4, ODF2L, PEX11A, L3MBTL3, SYNRG, KCNJ11, SYTL3, WDR73, BPNT2, EID3,
TRUB2, XIAP, FSCN3, FBXO7, GHRHR, MRPL10, IMPDH1, APTX, PTRHD1, VMA21, TNFSF13, B2M, NBR1, ZNF34, NLRP4, TMEM168, ARL4C, NFKBIB, FAM219B, PSMF1, SNRPD2, RAB7A, RSPO4, ACSM3, TRMT1,
KLHL42, SLC25A28, TUT7, MFSD1, ADGRE5, FGF11, NANOS1, ZNF35, TWNK, ITFG2, RPL18, TPM2, ST13, ATP6V0D1, NOC2L, FCRL6, MPHOSPH9, KIR3DS1, SNCAIP, MTA3, RBM6, RPL7A, ALG13, MBNL3, DNAJC9,
SLC33A2, NME1, HNRNPA0, MRPS12, CLIC2, MZF1, SLC24A1, RAB35, KYAT1, CELF2, OR8B8, FANCD2, GCSAM, DDX21, RBM15B, VSTM2L, PPME1, ARHGEF39, ZNF175, VAMP1, RGS1, POLE4, PFDN4, TP53RK, IL11RA,
RPS3A, MUS81, MCCC1, SNRPD1, ZFAND4, VPS33A, UBE2Z, ZWINT, MRPS17, GIMAP2, PICK1, TRAPPC12, DDX27, EXTL2, DNASE1L3, PTGR1, NUDT16, MARS1, BCAR1, LYAR, TRAK1, RALGPS2, ZNF585A, DNAJC11, POLR2K,
CFAP36, GPAT3, RNASE10, NOP2, UHRF1, PAM, ENPP1, TBR1, NT5C3A, CCDC17, LRRC14, TGFB3, CTPS2, ATRX, COPS7A, PPT1, ZFYVE27, GPHA2, CCZ1, FLT4, TESK2, KRTAP13-1, KIF1B, ARHGEF7, C11orf68,
H1-0, BTN3A2, MAEA, PHACTR4, WDR77, ZNF217, TNFSF10, RB1CC1, HIF1A, TP53INP1, OSM, C22orf15, INO80C, PDK2, ORC1, WBP1, RPS27A, ARCN1, MAP4K3, RBL2, KDM3A, NFATC4, ARHGAP15, NDUFB8, SARS1,
ST6GAL1, MATR3, SLC16A9, PGGHG, PLEKHH1, CTSB, STN1, UTP4, CSTF2, FHDC1, WASHC4, HEXB, PSMA7, TTC3, CSF3, MANEAL, TRMO, CREB3L3, SNU13, GARS1, PIAS1, DCHS1, DARS1, CDC25C, GBP4,
COQ5, CHMP2B, KIFC3, LDHB, ZMYM5, FIZ1, FBXO21, SSBP1, HS3ST1, LPIN2, USP39, CD300LD-AS1, ETF1, COX20, SENP2, HLA-A, STOM, KNG1, PLD1, TRIP11, SLC25A23, ATIC, ANO8, GM2A, PGK2,
NDC1, GDPD1, SLC16A6, LTC4S, NODAL, GZMH, SFPQ, C2orf66, SIN3A, SLAIN1, FAHD2B, C14orf93, ARHGEF6, LGALS3BP, SLC6A9, TTC6, MRPL39, CA5B, PRMT5, NUAK2, SQSTM1, TIGD5, DNAJB5, MX1, HNRNPU,
SERPINB1, HK1, GPATCH2, VMA12, PIWIL2, TOR1AIP2, BRIX1, MAPK3, TNFSF12-TNFSF13, TTF1, EEA1, IFRD1, DMRTC1, GRSF1, DNAJC3, PTPN23, IRF9, CLUH, CCDC51, IRF7, FSD1L, SEC11A, MAP3K13, SMYD2, CDK5RAP1,
ZNHIT6, SLC39A8, RNF214, CSNK2A2, AGPAT5, ADGRE2, POLR1A, FBXW2, SLC17A5, COMMD7, RBBP5, ZNF511, EOLA2, ACTR5, GPS1, CASK, DUS1L, TMEM53, TRIM21, LMO7, ESYT1, CCNL2, DLL4, PRPF4, CD74,
ZSCAN31, EXOC6, SNIP1, MCRIP1, CTNNA1, MRPL41, GNG11, CCDC60, LRRC10, LPAR6, MDH2, ZNF215, IMP3, CRAMP1, TIPE3, CCT6A, INPP5F, MRPL35, HMGA1, PNRC1, RPL22, LIMS1, UBR5, PDXK, POLR1C,
DUSP11, PPP4C, ATG101, SLC27A3, ABCB8, RBM4, ARF3, SIRT5, AAAS, CCNG1, ZC3H18, RHEB, DYM, GTPBP8, DENND1A, LSP1, SLC18B1, DUS2, SETD4, DPF2, CABP4, SLC13A4, DHPS, PPP1R11, SLC66A2,
TRAIP, CSH2, SLC6A11, ABCC6, KIF11, RIMKLA, NMRK1, NEUROG1, MRM3, AK2, OAZ1, RPL28, JMJD4, COMMD2, GSE1, NOL9, ZNF451, OFD1, ISYNA1, IDS, PSEN2, SPATS2L, MED30, APBB1IP, UBE2I,
ELAPOR2, NPFF, INTS9, BCL11A, TSSC4, KLF12, TALDO1, LRP5L, NBEAL2, FEM1B, CALCOCO1, RPS3, NUP43, CCDC71, ATP8A1, POC1B, RBM45, C12orf75, CAMKK2, RFTN1, ACAP2, NPC2, CCSER2, CRTC2, FARP1,
KIF14, DDX49, FBXL19, MDN1, MACIR, STARD4, SGCE, MED1, FN1, BIN1, ZNF821, NSD3, TMEM132A, CENPL, NMB, MSH6, STK3, TRA2B, ADAMTS16, E2F1, ZNF106, MECP2, RPUSD4, CTAG1A, NEK6,
LAMTOR3, ARHGAP19, FNIP1, CTU1, RPA2, NUDT13, LRPPRC, LANCL2, MCM2, BMPR2, GREM1, KIF3C, RNF167, CD5L, CATSPER2, JADE2, ZC3H7A, ZKSCAN7, PCOLCE2, RFX7, GABBR1, QARS, SULT1A1, SDCCAG8, ZNF30,
LRRC71, OCRL, MCM6, SERPINB8, ARRDC1-AS1, KRT24, NEK2, EWSR1, NID1, EPOR, CDK19, NFYB, CAPN6, SPOP, LAMP2, FLT1, BCL10, TSEN2, CYC1, HGH1, SOCS4, CRISPLD2, TTLL5, BCKDK, PSMD6,
VKORC1L1, STMN3, FGGY, SRPRB, MYB, TMEM203, FCGRT, CNOT8, PLIN3, ACAD11, AMPD1, NDUFB10, ALDOC, HINT2, RPN2, MAX, ABLIM1, ATP6V1B2, NOD1, AGO3, SRSF7, ETV4, SLC40A1, PTPRA, ZNF775,
NDUFS4, GALR2, PTTG1IP, PPIL1, MYF5, ZNF174, RICTOR, NSUN5, PRIM1, DHCR24, PPFIA4, ACHE, PGBD2, FUNDC2, HSD17B11, MTIF2, MYBPC2, HSPH1, AUH, ZNF318, UBE2J1, PIMREG, CFAP263, ARL6IP1, TOR1A,
IL2RA, TSGA10, SNURF, KAT6B, MYO18A, MANBA, NVL, RIOX2, MTHFD2L, PPID, ETS1, CXXC4, DCP1B, C1QTNF3, ZBTB25, CIPC, FBXW11, PIGL, GTPBP3, UBR2, PTPN1, HSPA9, PLAGL2, RPL32, EXOG,
RPL31, DEF8, MTHFD2, PTRH1, ZFP36, P4HA2, MAN2A1, TMEM8B, COLGALT1, CCNG2, MARCHF2, POLK, MBLAC1, ACAA2, DGLUCY, MDM2, FLYWCH1, SMARCD3, TTC13, KISS1R, E2F4, PTN, STK40, CYBC1, CGB7,
SZT2, BUD31, ECI2, LITAF, SLC8A3, SLC25A14, SLC7A5, SLC25A3, FIRRM, FAM13A, TAMM41, TLN1, PHF20L1, DDX54, INTS15, HTRA1, TIPIN, PLCG1, ZPR1, HPS6, PIK3CD, SIRPA, TTC4, AGPAT1, TEX11,
ANKHD1, NOC4L, GTF3A, NOP53, WAS, PDS5A, DEXI, COPA, TRAM1, PRRT3, NOL11, LYZL2, EFNA1, HERC5, CPSF4, HDGF, IFNAR1, TIPARP, HLCS, PTGER4, SNRPB2, PHF1, DFFB, GAPDH, NPC1,
DESI2, EFHD2, KLHL22, SDF2L1, CDKN2A, LMNA, PDCD1LG2, KCND2, HMGN1, LRRFIP2, GLUL, KIF21B, POLR2C, SLC20A2, PPAN, SMIM14, ZCCHC12, POLR1B, TTC9B, PSTPIP1, MRPS35, SH2B1, ZNF550, HLA-DMA, CKAP5,
RAB2B, PHTF2, TMEM51, GUSBP2, ASNS, NXT1, CREBRF, HIGD1A, FBL, GPER1, SIPA1, ADD3, KNOP1, PARP1, MMACHC, UBE2K, KBTBD8, HSF1, GJC2, SCLT1, HOXB9, ADGRL1, S100A6, APOM, HESX1,
SYK, MYBPC1, GCLM, PCED1B, CCT2, OR5F1, RPL6, STK36, SYT16, ZNF160, C1orf35, USP38, TMEM144, COXFA4, PDLIM1, THRA, CP, IGHMBP2, MYOM1, SCO2, ENTPD2, N4BP2L2, CXorf65, SLC31A1, RBPJ,
FLOT1, CDC37L1, EPHB1, SDCBP2, WDR20, CLDN4, IFI35, PALS2, TBC1D8B, STRN3, CEP250, YIPF5, PHKB, EMILIN1, ADAMTS1, PLEKHA4, FIGNL1, MPPE1, BDH2, DPAGT1, RNF10, ZBTB41, PCDHGA11, NR4A2, PALM2AKAP2,
WDR83OS, LOXL3, MSRB1, NFATC1, CUX1, BZW1, CTSC, EGLN1, P2RX4, DDX5, ZNF654, ATP6V0A2, TRAPPC2, EIF3G, EMC1, HMGCR, VPS13C, PFKFB4, RPL18A, RBM3, TTPAL, RSPH1, DUSP16, PURG, CCDC43,
EEF2KMT, PGBD1, HIF1AN, RPL7, KLF9, CACNB4, SLC75A1, NES, RDH14, MS4A1, WIPF2, SCAMP1, UROD, FOXC2, IFIT2, BCAS4, NSD1, TMEM106C, ANAPC13, NPEPPS, MAPKAPK5, ADAM10, SOAT1, STK32B, NAP1L5,
EFL1, IL15RA, TLCD1, TACO1, CHMP5, ITFG1, IFT81, SEPTIN11, RPS18, GPR174, TNFRSF13C, SURF6, CHMP6, PRR18, LYG1, LETM1, RPP21, AATF, DHTKD1, CTAG2, VKORC1, DDX39B, EIF2AK4, SRP54, TMEM245,
OARD1, S100PBP, PGAP2, METTL13, TTC5, UACA, ELOVL6, TMEM201, ZP2, PYCR3, BCAR3, DDX10, RAP1GDS1, SLC25A37, IQCJ-SCHIP1, FLOT2, SYF2, BNIP3L, IVNS1ABP, NIBAN1, FOXJ2, VNN2, NIFK, DPYSL2, UBE3C,
VMAC, BAK1, MAT2A, LPP, WTAP, ACTG1, RIT1, KATNB1, OASL, SF1, ARL6IP5, TRMT10C, ZNF540, GTF2A1L, SCYL3, MUC1, NDUFS8, NDUFV2, RAB37, MTX3, TCEAL9, ERCC3, DCUN1D2, PPRC1, HPS3,
C19orf18, HIGD2A, SYNJ2BP, PHF20, SFTPC, AMFR, HPRT1, PCMTD1, NDRG3, RPL27, ZC3HC1, CPPED1, MTRF1L, DMC1, TRIM41, CDKN2C, ZNF433, ZNF687, RPLP1, SECISBP2L, SLC38A2, ZNF81, SRSF8, BATF, TRIP13,
NRIP3, PERP, ENO3, SMAP1, PDAP1, FOXRED1, INPP4A, TP53INP2, DDIT4, TP53I13, LTV1, CST3, WDR12, SLC38A5, ARHGAP9, ZFYVE26, GFAP, FADD, SRD5A2, LTBP3, RPS19, PUF60, NUMB, PDCL3, GFOD1,
AP3S2, CMBL, ARMC7, NAA15, ADAM21, BPIFB6, ACOT13, TTC21A, C1orf159, RYR1, NREP, EEF1D, PPP1R8, BSG, OGFOD1, NPHP3, SLC35E2A, FAM117A, C6orf62, UBALD1, SAMD10, SLC44A1, PLEKHB1, DCTN1, TXNL4A,
TOR1AIP1, DEPDC1, BCL2L2, RXRA, TBC1D1, ZNF544, PLAAT4, NOA1, UPF3B, SUV39H1, RRP36, PMM2, MRPL50, DHX9, APEH, TASOR2, CD244, DHX32, PPP2R1B, SAMD9, MMP28, CRTAP, SPAG5, TRPM4, HAPSTR1,
UTP6, RPL3, RMI2, WRAP53, RNF182, CCL14, AHSG, ALG8, NTHL1, RIMS2, IBA57, TSC1, MAP3K7CL, TPGS2, ZCWPW1, GUSB, MET, C6orf89, HGF, TAF1D, CCDC15, ARPC4, NDST1, SPOUT1, LRWD1,
FASN, RRP8, NOP56, F13A1, ZKSCAN2, SYTL2, CFDP1, STK25, FAM76A, RSL24D1, STRN4, SPG21, PUS7, UQCRC1, ZSCAN5A, CEP68, MASTL, SMARCAL1, ZNF207, HMOX2, CREBZF, ZNF583, SMIM12, ZNF576, FABP4,
AMDHD1, STIP1, SPATA2, MSMO1, ISG15, ASCL1, TEP1, CEPT1, HNF1B, TAS2R14, ZNF235, AGPAT2, KIF16B, VCF1, HSDL2, MRPL3, NRP2, EFEMP2, ZNF277, ZNF134, MPC2, PAM16, CCT3, GLS, WARS1,
ARHGEF19, HSPA14, CAPSL, RPAP3, KCNMB2, UCP3, GPR26, JOSD1, ANKLE1, HOXA7, COPS4, RAB27A, TBC1D2B, NAPB, RCN1, TNFSF12, MVB12A, EMILIN2, MAT2B, DEDD2, BCL2L1, PES1, ARNT, CLIC1, HACD3,
LRIT3, CCT5, RPL13, SMARCAD1, ASTN2, TMUB2, SRSF11, ACTN2, TUBG2, EPB41L2, TSEN15, PPP6R2, PSMA6, RPS2, STRAP, TBCCD1, NDRG1, GPD1, TBC1D23, NUF2, BGN, VBP1, AKTIP, TSPAN4, BOK,
FRMD8, KBTBD3, KRT19, DCTD, DNAAF2, HOXA10, CHLSN, PKNOX1, OR4C6, SKP1, FOCAD, APOE, RIPOR1, PYY2, BDP1, EDA2R, HBA1, ATP11C, PTGS1, FKBP10, EIF3A, CYTH3, HLA-DPA1, SCLY, TOB2,
HSPD1, SUOX, SPATA32, TRMT112, C3AR1, TUT1, CTIF, PPP1CC, CCT7, SLC1A5, CMPK2, NUP35, FBXO36, FEZF1, PEX1, NDOR1, U2AF1L4, RPLP2, TEX19, VAMP4, ZC3H13, NSMCE4A, FBXO4, ZMIZ2, PRMT2,
ZNF696, SP4, KDELR3, AHNAK, BTBD6, TSPAN31, DKC1, CLINT1, BBOX1, MGAT4B, DNAJB1, SMYD3, ARPC1A, GSPT1, PHYKPL, PARP2, SLC35G1, RHOT1, MYCL, PACSIN3, PIGF, QPRT, TAB1, COL4A4, PFDN6,
IFNAR2, PFKFB2, SLC25A29, CUL4A, DNAJC5, ANKRD39, CLPTM1, C1orf216, SLC15A4, KLHL3, ASB13, EMC8, IFI44L, MAP2K6, OR2T33, IFI16, METTL25B, FBXO8, LY6E, METTL8, HSPA1L, SHE, NADK, DRAM1, TNFRSF11B,
PPIA, DDX19A, TNRC6B, MRGBP, MRPS25, SERPINH1, ATP2C1, GTF3C1, EFCC1, BRAF, RAD51B, SLC5A11, PML, UPF3A, DIP2B, LMF2, MACF1, SCPEP1, ANAPC16, TYW3, RPL10, B3GALNT2, CLBA1, TCHP, GCNT1,
EEF1AKMT3, LRCH4, STPG1, GPR65, ELF1, TFAM, NR2F1, EVI2B, ARHGDIG, EEF1AKMT1, PDCD2, CDC123, ATP5MC2, PPP1CB, MKLN1, HS2ST1, TARBP1, PSTK, VPS4A, AHRR, GARRE1, CCNB2, DMAC2, KMT5C, VARS1,
SAMM50, CCNDBP1, IMMP1L, ELK1, SNAPC5, EIF4E3, POGK, ILKAP, PCNA, OR4S1, IER3IP1, ARID4A, DIP2A, CEP89, OAT, GNGT2, IGF2R, ERMP1, LGMN, CWF19L1, SEC63, CFAP298, SEC23IP, OBI1, CHMP7,
MAPRE2, APH1A, NPM1, PRCP, EPG5, FICD, MGST3, ZMYM6, DDX56, DGCR2, EHMT2, MED29, EIF4A3, PKM, EPCAM, EFCAB6, BCKDHA, EGFR, KEAP1, VIRMA, HAUS4, FAM111A, EIF5A2, PECR, UNC79,
TBX10, POLRMT

Study: PMID:20174566
Link: http://genesigdb.org/genesigdb/signaturedetail.jsp?signatureId=20174566-TableS1
